GO term: negative regulation of hypoxia-induced intrinsic apoptotic signaling pathway
Species: Sus scrofa
Database: Gene Ontology annotations
Description: Any process that stops, prevents or reduces the frequency, rate or extent of hypoxia-induced intrinsic apoptotic signaling pathway.
Identifier: GO:1903298
Synonyms: down regulation of intrinsic apoptotic signaling pathway in response to hypoxia; down-regulation of intrinsic apoptotic signaling pathway in response to hypoxia; downregulation of intrinsic apoptotic signaling pathway in response to hypoxia; negative regulation of hypoxic stress-induced intrinsic apoptotic signaling pathway; negative regulation of intrinsic apoptotic signaling pathway in response to hypoxia
Parent terms: is a negative regulation of cellular response to hypoxia; is a regulation of hypoxia-induced intrinsic apoptotic signaling pathway; is a negative regulation of intrinsic apoptotic signaling pathway
Regulates: negatively regulates intrinsic apoptotic signaling pathway in response to hypoxia
Aspect: biological process
Evidence codes: IEA electronic annotation

Genes annotated directly (2):
- PINK1 (PTEN induced kinase 1): involved in, IEA
- TMBIM6 (transmembrane BAX inhibitor motif containing 6): involved in, IEA
